ubiquitin activating enzyme activity
Bos taurus, Gene Ontology annotations

Catalysis of the reaction: E1 + ubiquitin + ATP--> E1-ubiquitin + AMP + PPi, where the E1-ubiquitin linkage is a thioester bond between the C-terminal glycine of Ub and a sulfhydryl side group of an E1 cysteine residue. This is the first step in a cascade of reactions in which ubiquitin is ultimately added to a protein substrate.

Identifier: GO:0004839
Parent terms: is a ubiquitin-like modifier activating enzyme activity
Aspect: molecular function
Evidence codes: IBA biological aspect of ancestor; IEA electronic annotation

Genes annotated directly (2):
- UBA1 (ubiquitin like modifier activating enzyme 1): enables, IEA; IBA
- UBA6 (ubiquitin like modifier activating enzyme 6): enables, IEA; IBA
